# Human adenovirus 52 fiber-2

Organism: Homo sapiens
Source: Enrichr library Virus-Host PPI P-HIPSTer 2020
Set type: human proteins that interact, or are predicted to interact, with a virus or viral protein
Resource: http://phipster.org/

Genes (18):
- APP (amyloid beta precursor protein)
- BTNL2 (butyrophilin like 2)
- CLMP (CXADR like cell adhesion molecule)
- CXADR (CXADR cell adhesion molecule)
- ERMAP (erythroblast membrane associated protein (Scianna blood group))
- GRB2 (growth factor receptor bound protein 2)
- HAPLN4 (hyaluronan and proteoglycan link protein 4)
- HAVCR2 (hepatitis A virus cellular receptor 2)
- HEPACAM (hepatic and glial cell adhesion molecule)
- ITGA4 (integrin subunit alpha 4)
- NECTIN1 (nectin cell adhesion molecule 1)
- SRC (SRC proto-oncogene, non-receptor tyrosine kinase)
- STAT1 (signal transducer and activator of transcription 1)
- STAT3 (signal transducer and activator of transcription 3)
- VCAM1 (vascular cell adhesion molecule 1)
- VSIG4 (V-set and immunoglobulin domain containing 4)
- VSIG8 (V-set and immunoglobulin domain containing 8)
- VTCN1 (V-set domain containing T cell activation inhibitor 1)
